Organism: Homo sapiens
Source: Harmonizome dataset GeneRIF Biological Term Annotations
Set type: biological term
Association: gene-biological term associations from literature-supported statements describing functions of genes
Measurement: association by literature curation

Genes (7):
PTCH1, FLCN, FNIP1, MTOR, CTNNB1, PTEN, PRKAB1

Gene set: birthoggdube
